peroxidase activity
Mus musculus, Gene Ontology annotations

Catalysis of the reaction: a reduced substrate + ROOH = an oxidized substrate + ROH + H2O.

Identifier: GO:0004601
Synonyms: peroxidase reaction
Parent terms: is a antioxidant activity; is a oxidoreductase activity, acting on peroxide as acceptor
Child terms with annotated genes: catalase activity (3); glutathione peroxidase activity (29); thiocyanate peroxidase activity (3); phospholipid-hydroperoxide glutathione peroxidase activity (11); fatty acid peroxidase activity (1); NADPH peroxidase activity (1); peroxiredoxin activity (9); peroxynitrite reductase activity (1); lactoperoxidase activity (2); haloperoxidase activity (1)
Aspect: molecular function
Evidence codes: IBA biological aspect of ancestor; IDA direct assay; IEA electronic annotation; IMP mutant phenotype; ISO sequence orthology; ISS sequence or structural similarity; TAS traceable author statement

Genes annotated directly (17):
- Ptgs1 (prostaglandin-endoperoxide synthase 1): enables, IDA PMID:8914934; IEA
- Sesn2 (sestrin 2): enables, ISS; IEA; ISO
- Prdx5 (peroxiredoxin 5): enables, IEA; ISO
- Txndc17 (thioredoxin domain containing 17): enables, ISO
- Gpx7 (glutathione peroxidase 7): enables, IEA; IBA; ISO
- Lpo (lactoperoxidase): enables, IDA (occurs in colon) PMID:22343415; IEA; ISS (has input hydrogen peroxide; has input thiocyanate; has output water; has output hypothiocyanous acid); ISO
- Gpx1 (glutathione peroxidase 1): enables, IDA PMID:9126277; IEA
- Pxdn (peroxidasin): enables, IEA; ISS; IBA; ISO
- Gpx8 (glutathione peroxidase 8 (putative)): enables, IEA; IBA; ISO
- Ptgs2 (prostaglandin-endoperoxide synthase 2): enables, IDA PMID:1339449; IEA
- Prdx6 (peroxiredoxin 6): enables, IMP PMID:12732627; IBA; IEA
- Mb (myoglobin): enables, ISS; ISO
- Mpo (myeloperoxidase): enables, IDA (occurs in neutrophil) PMID:10085024; IMP (occurs in neutrophil) PMID:10085024; IDA PMID:11792727; IDA PMID:11980719; 8 more
- Prdx2 (peroxiredoxin 2): enables, TAS PMID:9115640
- Prdx1 (peroxiredoxin 1): enables, ISO; IEA
- Cygb (cytoglobin): enables, ISO; ISS PMID:11320098
- Epx (eosinophil peroxidase): enables, IDA (occurs in thoracic cavity) PMID:16926417; IDA (occurs in eosinophil) PMID:8773591; IEA; IBA; 1 more

Genes annotated directly: enables, IEA (9):
- Tpo (thyroid peroxidase)
- Duox2 (dual oxidase 2)
- Gpx2 (glutathione peroxidase 2)
- Gpx5 (glutathione peroxidase 5)
- Prdx6b (peroxiredoxin 6B)
- Upk3bl (uroplakin 3B-like)
- Gpx4 (glutathione peroxidase 4)
- Gpx6 (glutathione peroxidase 6)
- Gpx3 (glutathione peroxidase 3)

Genes annotated directly: contributes to, ISO (4):
Hba-a1, Hbb-b1, Hbb-b2, Hbb-bh2

Shown not to apply (1):
- Duox1 (dual oxidase 1): enables, ISS

Further genes annotated to more specific terms (24):
Gstk1, Mgst2, Mgst1, Gstm7, Cat, Gsta5, Gstt1, Cp, Prdx3, Gsta1, Gstp2, Alox5ap, Gsta2, Gsta3, Ptges, Prdx4, Ltc4s, Txnrd1, Gstp1, Mgst3, Gstm5, Gstp3, Park7, Gstt2
